# absent petrosal ganglion

Organism: Mus musculus
Source: Mouse Genome Informatics, Mammalian Phenotype annotations of single-gene genotypes

absence of the lower group of sensory neuron cell bodies associated with the glossopharyngeal nerve

Genes whose perturbation gives this phenotype (2):
- Chrd (chordin): Chrd<tm1Emdr>/Chrd<tm1Emdr> PMID:12810603
- Eya1 (EYA transcriptional coactivator and phosphatase 1): Eya1<tm1Rilm>/Eya1<tm1Rilm> PMID:10471511

Identifier: MP:0001086
Synonyms: absent extracraniale ganglion; absent inferior glossopharyngeal ganglion; absent inferior glossopharyngeal ganglion of the glossopharyngeal (IX) nerve; absent petrosal ganglia
Parent terms: is a abnormal petrosal ganglion morphology
